Gene list: Day 1 post-MI 1 Mouton Et Al. 2018
Species: Homo sapiens
Database: Enrichr library MAGNET 2023
Set type: genes differentially expressed in disease samples or models against controls
Resource: https://magnet-winterlab.herokuapp.com/

Genes (470):
ABCC1, ABI2, ABTB2, ACAP1, ACLY, ACOT7, ACOXL, ACP3, ADAM8, ADAMTSL4, ADGB, ADORA2A, ADORA2B, ADPRH, ADSS1, AHR, ALAS1, ALDOC, ALG9, AMBP, ANGEL2, ANTXR2, ANXA2, AP4B1, APBB1IP,
APOBR, ARF5, ARFGEF1, ARG1, ARG2, ARID5B, ARL1, ARRDC4, ASPRV1, ATG13, ATP1B3, ATP6V1E1, ATP8B4, ATXN7L3, AUTS2, BCL2L11, BET1L, BHLHE40, BNIP3, BSG, BST1, BTG1, CABP4, CACFD1, CASS4,
CBLB, CCDC71L, CCDC83, CCDC88B, CCNF, CCR1, CD177, CD24, CD300LF, CD44, CD53, CD80, CD9, CDC42EP2, CDCA4, CDH1, CDK5R1, CDYL, CELSR3, CHFR, CHMP2A, CHST11, CIAPIN1, CLCF1, CLEC3A,
CLEC4D, CLEC4E, CLEC5A, CLEC6A, CLEC7A, CLN3, CLN5, COG3, COPE, COX17, CRELD2, CRY1, CS, CSF1, CSF2RA, CSF2RB, CSF2RBP1, CSNK1G1, CTU1, CXCL3, CXCR2, DAPP1, DDX28, DENND2D, DENND3,
DENND4A, DGAT1, DGAT2, DGCR8, DLST, DMKN, DNAJC1, DNAJC10, DOCK10, DOCK5, DTX4, DUSP16, EBNA1BP2, EEIG2, EFHC1, EGLN3, EGR2, EHD1, EIF2B2, EIF4EBP1, EMB, EMILIN2, EML2, ENAH, ENO1,
EREG, EXT1, F10, FAF2, FAM133B, FAM162A, FAM20C, FAM76A, FAR2, FBXL3, FBXO22, FBXO38, FCGR2B, FDXACB1, FGD3, FHOD1, FLOT1, FLRT2, FLRT3, FMNL2, FN1, FOXN2, FPR2, FRG1, FTH1,
FUT4, FUT7, FZD1, GADD45B, GAPDH, GAS7, GBE1, GFOD1, GGCT, GLIPR2, GLRX, GM2A, GOLGA5, GORASP2, GPR132, GPR35, GPR68, GPR84, GPR85, GRINA, GSKIP, GSR, HBP1, HDC, HIF1A,
HIP1R, HM13, HNF1A, HP, HPS6, HSPA4L, HTR7, HYOU1, IBTK, IER3, IFITM1, IFNAR1, IGF1R, IGSF6, IKBKB, IKBKE, IL18RAP, IL1A, IL1B, IL1R2, IL1RAP, IL36R, IL4I1, IMPA2, INF2,
INHBA, IRAK2, IRAK3, IRX3, ITGAM, ITGB7, JARID2, KCNJ1, KCTD19, KDM5B, KDM5C, KIF1C, KLHDC4, LARP4B, LCN2, LDHA, LDLR, LIG3, LILRA6, LMBR1L, LMO4, LRG1, LRP10, LRRC25, LRRC3B,
LTB, LTB4R, LURAP1, LY75, MALT1, MAN2A1, MAPK8, MAPKAPK2, MATK, MED11, MEFV, MET, METAP1, MGAM, MICAL1, MIF, MKRN1, MLLT6, MMP8, MMP9, MOCS1, MORN4, MREG, MRPL43, MRPL52,
MSN, MSR1, MTMR6, MUC1, MUC5AC, MXD1, MYL12A, MYL6B, MYO1G, NAP1L4, NCF1, NCF4, NEDD9, NELFB, NFE2, NFE2L1, NFKB2, NFKBIE, NKAIN3, NLRP12, NLRP3, NOS2, NPEPPS, NPPB, NQO1,
NR1I4, NR4A3, NRBP1, NT5E, NTNG2, NUDT4, OAF, OLR1, ORAI2, ORM1, OSGIN1, P4HB, PCDH7, PCDHAC1, PCID2, PDCD1LG2, PDCD6, PFKP, PGK1, PGM1, PHOSPHO1, PIGQ, PIK3CA, PIK3CB, PIWIL2,
PKM, PLCB1, PLCXD2, PLEK, PLEKHG4, PLGRKT, PMEL, POLR1A, PPBP, PRDX5, PRDX6, PRELID1, PRKAA1, PRKD3, PROZ, PSD4, PSMD11, PSTPIP2, PTGER2, PTGES, PTGS2, PTPRE, PTS, PWP1, PYCARD,
PYGL, RAB11FIP1, RAB11FIP4, RAB2A, RAB32, RAB3IP, RAB44, RABIF, RAPGEF1, RASEF, RB1CC1, RBM3, RCL1, RDH11, RDH12, REST, RFFL, RGCC, RHOF, RHOU, RHOV, RIOK3, RNF14, RNF149, RNF24,
RPL36AL, RPS6KA2, RSPRY1, S100A11, S100A4, S100A6, S100A8, S100A9, SAMSN1, SCHIP1, SDC1, SEC22B, SEC24C, SEC61A1, SEC61B, SEC61G, SELL, SERPINB2, SESTD1, SFMBT2, SFXN1, SGMS2, SH2D3C, SH2D4A, SH2D5,
SH3BP5L, SHISA3, SHOC2, SIDT2, SIN3B, SLAMF6, SLC15A3, SLC16A3, SLC25A20, SLC27A4, SLC2A3, SLC2A4, SLC2A6, SLC30A6, SLC31A2, SLC52A3, SLC6A4, SLC7A11, SLC7A2, SLCO4A1, SLPI, SMOX, SND1, SNX20, SOAT2,
SOD2, SORL1, SPINT1, SPSB4, SQLE, SREBF2, SRGN, SRP9, SSR2, SSR4, STEAP4, STK24, STRIP1, STX5, STX6, SURF4, SYK, SYTL1, SYTL3, TBC1D10B, TBCE, TBL1XR1, TES, TFEC, TGFBI,
TGM1, TGM2, THBS1, TIMM8B, TIMP1, TIPRL, TLR1, TLR6, TMCO6, TMEM127, TMEM150B, TMEM243, TMSB10, TNFAIP2, TNFRSF1B, TNFRSF8, TNIP1, TPBG, TPI1, TRAF1, TREM1, TRIM13, TRIP13, TRPV2, TRUB2,
TTC39C, TUBG2, UBA5, UBE2Z, UCK2, UFSP1, UPP1, USO1, VASP, VCAN, VDR, WDR48, WFIKKN2, WWP2, ZC3H12A, ZC3H12C, ZC3H3, ZCCHC3, ZDHHC12, ZFYVE16
